HNRNPK (heterogeneous nuclear ribonucleoprotein K)
Homo sapiens, RegNetwork

Targets (38):
- RBM7 (RNA binding motif protein 7)
- TBP (TATA-box binding protein)
- SORBS3 (sorbin and SH3 domain containing 3)
- KHDRBS1 (KH RNA binding domain containing, signal transduction associated 1)
- GRAP2 (GRB2 related adaptor protein 2)
- PRKCD (protein kinase C delta)
- MAPK10 (mitogen-activated protein kinase 10)
- QKI (QKI, KH domain containing RNA binding)
- FYN (FYN proto-oncogene, Src family tyrosine kinase)
- VAV1 (vav guanine nucleotide exchange factor 1)
- SAFB (scaffold attachment factor B)
- CEBPB (CCAAT enhancer binding protein beta)
- MATR3 (matrin 3)
- HMGB1 (high mobility group box 1)
- PCBP2 (poly(rC) binding protein 2)
- UBE2I (ubiquitin conjugating enzyme E2 I)
- RBMX (RNA binding motif protein X-linked)
- RBM41 (RNA binding motif protein 41)
- RBM42 (RNA binding motif protein 42)
- SRSF3 (serine and arginine rich splicing factor 3)
- SREK1 (splicing regulatory glutamic acid and lysine rich protein 1)
- KHDRBS3 (KH RNA binding domain containing, signal transduction associated 3)
- GFI1B (growth factor independent 1B transcriptional repressor)
- ITK (IL2 inducible T cell kinase)
- HCK (HCK proto-oncogene, Src family tyrosine kinase)
- YBX1 (Y-box binding protein 1)
- KHDRBS2 (KH RNA binding domain containing, signal transduction associated 2)
- PRMT1 (protein arginine methyltransferase 1)
- NCK2 (NCK adaptor protein 2)
- LYN (LYN proto-oncogene, Src family tyrosine kinase)
- HNRNPL (heterogeneous nuclear ribonucleoprotein L)
- HNRNPK (heterogeneous nuclear ribonucleoprotein K)
- SRC (SRC proto-oncogene, non-receptor tyrosine kinase)
- NPDC1 (neural proliferation, differentiation and control 1)
- DDX1 (DEAD-box helicase 1)
- CNNM3 (cyclin and CBS domain divalent metal cation transport mediator 3)
- PCBP1 (poly(rC) binding protein 1)
- CSK (C-terminal Src kinase)
